GAD Gene-Disease Associations
Organism: Homo sapiens
Source: Harmonizome
Gene-disease associations curated from genetic association studies

## factor v deficiency; thrombophilia
disease cluster belonging to disease group hematological (Genetic Association Database)
Genes: F5

## cystic fibrosis; gastrointestinal diseases
disease cluster belonging to disease group other (Genetic Association Database)
Genes: CFTR

## acute coronary syndrome; coronary stenosis; diabetes complications; hypertension
disease cluster belonging to disease group cardiovascular (Genetic Association Database)
Genes: OLR1

## diabetes mellitus type ii; diabetes mellitus, type 2; metabolic syndrome x; obesity
disease cluster belonging to disease group metabolic (Genetic Association Database)
Genes: IGF2BP1, IGF2BP2, IGF2BP3

## bone density; muscle strength
disease cluster belonging to disease group metabolic (Genetic Association Database)
Genes: COL1A1

## adenomatous polyps; colonic polyps; rectal neoplasms
disease cluster belonging to disease group cancer (Genetic Association Database)
Genes: ALDH2

## hepatitis b, chronic; hepatitis c, chronic
disease cluster belonging to disease group infection (Genetic Association Database)
Genes: HFE, IL10, IL2, IL4, IL4R, TNF

## recurrent deep-vein thrombosis
Repeated episodes of the formation of a blot clot in a deep vein. (Human Phenotype Ontology, HP_0004850)
Genes: F5

## crohn disease; crohn's disease; diabetes mellitus type ii; diabetes mellitus, type 2; psoriasis
disease cluster belonging to disease group immune (Genetic Association Database)
Genes: CDKAL1, IL12B, IL23R

## cerebral hemorrhage;
Hemorrhage into the parenchyma of the brain. (Human Phenotype Ontology, HP_0001342)
Genes: ACE, APOB, APOE

## carcinoma, papillary; thyroid nodule
disease cluster belonging to disease group cancer (Genetic Association Database)
Genes: BRAF

## diabetes complications; erectile dysfunction; hypogonadism
disease cluster belonging to disease group unknown (Genetic Association Database)
Genes: NOS3

## bacteremia; escherichia coli infections; gram-positive bacterial infections; hypotension
disease cluster belonging to disease group infection (Genetic Association Database)
Genes: NOS3

## albuminuria; diabetes mellitus, type 2
disease cluster belonging to disease group unknown (Genetic Association Database)
Genes: GLO1

## ascorbic acid deficiency
Genes: GSTM1, GSTP1, GSTT1, HP

## elevated response to ghrh by pituitary somatotrophinomas
disease cluster belonging to disease group other (Genetic Association Database)
Genes: GHRHR

## crohn disease; crohn's disease; inflammation
disease cluster belonging to disease group immune (Genetic Association Database)
Genes: KCNN4

## lupus erythematosus, systemic; multiple sclerosis
disease cluster belonging to disease group immune (Genetic Association Database)
Genes: CCL14, CCL8

## toxoplasmosis, cerebral; toxoplasmosis, congenital; toxoplasmosis, ocular
disease cluster belonging to disease group infection (Genetic Association Database)
Genes: ABCA4, COL2A1

## diabetes mellitus, type 1; diabetic nephropathies; diabetic neuropathies; diabetic retinopathy
disease cluster belonging to disease group immune (Genetic Association Database)
Genes: SUMO4

## basal ganglia diseases; frontotemporal dementia; progressive supranuclear palsy; supranuclear palsy, progressive
disease cluster belonging to disease group neurological (Genetic Association Database)
Genes: VEGFA

## diabetes, type 1; addison's disease; graves' disease; thyroiditis, chronic lymphocytic
disease cluster belonging to disease group immune (Genetic Association Database)
Genes: CYP27B1

## migraine disorders(c10.228.140.546.399.750)/genetics
disease cluster belonging to disease group neurological (Genetic Association Database)
Genes: LTC4S, MS4A2

## plasma high density lipoprotein cholesterol and apolipoprotein ai
disease cluster belonging to disease group metabolic (Genetic Association Database)
Genes: APOA1

## body mass; glucose tolerance; insulin; blood pressure; c-peptide; hba1c
disease cluster belonging to disease group metabolic (Genetic Association Database)
Genes: ADRB3, UCP1

## carcinoma, hepatocellular; hepatitis, chronic; lcc - liver cell carcinoma; liver cirrhosis; liver neoplasms
disease cluster belonging to disease group cancer (Genetic Association Database)
Genes: NAT2

## disease models, animal; fever; seizures, febrile
disease cluster belonging to disease group unknown (Genetic Association Database)
Genes: CXCL8, IL10, IL6, TNF

## alpha thalassemia; alpha-thalassemia; beta thalassemia; beta-thalassemia; disease progression
disease cluster belonging to disease group unknown (Genetic Association Database)
Genes: HBB

## body mass; body fat
disease cluster belonging to disease group metabolic (Genetic Association Database)
Genes: LIPE

## cleft lip without cleft palate; cleft palate
disease cluster belonging to disease group developmental (Genetic Association Database)
Genes: MSX1, TGFA, TGFB3

